Macrophage, Intestine, Colorectal cancer
Homo sapiens, CellMarker 2.0

Cell Ontology: CL:0000235
Papers: Resolving the difference between left-sided and right-sided colorectal cancer by single-cell sequencing. JCI insight 2021 (PMID 34793335)
Tissue: Intestine
Condition: Colorectal cancer

Marker genes (2):
- CD14 (CD14 molecule): experiment (PMID 34793335)
- CD68 (CD68 molecule): experiment (PMID 34793335)
